MP_ABNORMAL_CELL_EXFOLIATION
Mus musculus, MSigDB 2026.2.Mm, Mammalian Phenotype Ontology

anomaly in the process of detachment and shedding of superficial cells from a tissue or cellular layer

Exact source: MP:0014716

Members (34):
Ahr Amph Arl2bp Asb17 Baz1a Ccdc157 Ccdc183 Ccdc42 Ccer1 Cetn1 Chd5 Cstf2t Ehd1 Etv5 Fbxo24 Gmcl1 Henmt1 Hspa4l Katnal2 Kpna6 Lrguk Mkrn2 Nf1 Nphp1 Pafah1b1
Plec Rbp4 Sox8 Spem2 Sun5 Tmem203 Tnf Tsks Tssk3
